Galloway-Mowat syndrome 3
Xenopus laevis, Alliance of Genome Resources disease annotations

A Galloway-Mowat syndrome that has material basis in homozygous or compound heterozygous mutation in the OSGEP gene on chromosome 14q11.

Identifier: DOID:0080245
Synonyms: GAMOS3; OSGEP-RELATED CONDITION
Parent terms: is a autosomal recessive disease; is a Galloway-Mowat syndrome
Evidence codes: IEA electronic annotation

Associated genes (2):
- osgep.L (O-sialoglycoprotein endopeptidase L homeolog): implicated via orthology, IEA based on OSGEP (Hsa)
- osgep.S (O-sialoglycoprotein endopeptidase S homeolog): implicated via orthology, IEA based on OSGEP (Hsa)
